Organism: Mus musculus
Source: miEAA, miRPathDB GO Biological process mature

microRNAs (12):
- mmu-miR-34a-5p
- mmu-miR-135b-5p
- mmu-miR-23a-3p
- mmu-miR-449c-5p
- mmu-miR-23b-3p
- mmu-miR-511-5p
- mmu-miR-135a-5p
- mmu-miR-582-5p
- mmu-miR-34c-5p
- mmu-miR-449a-5p
- mmu-miR-532-5p
- mmu-miR-449b

microRNA set: response to nutrient
